coproporphyrinogen oxidase activity
Candida albicans SC5314, Gene Ontology annotations

Catalysis of the reaction: coproporphyrinogen III + 2 H+ + O2 = 2 CO2 + 2 H2O + protoporphyrinogen IX.

Identifier: GO:0004109
Synonyms: coprogen oxidase activity; coproporphyrinogen-III oxidase activity; coproporphyrinogenase activity
Parent terms: is a oxidoreductase activity, acting on the CH-CH group of donors, oxygen as acceptor
Aspect: molecular function
Evidence codes: IBA biological aspect of ancestor; ISS sequence or structural similarity

Genes annotated directly (1):
- HEM13 (coproporphyrinogen oxidase): enables, ISS PMID:11290707; IBA
